# Myenteric_plexus

Organism: Homo sapiens
Source: Enrichr library Jensen TISSUES
Set type: genes or proteins expressed in a tissue or cell type
Resource: http://tissues.jensenlab.org/

Genes (43):
- PSENEN (presenilin enhancer, gamma-secretase subunit)
- GRP (gastrin releasing peptide)
- PDYN (prodynorphin)
- FOS (Fos proto-oncogene, AP-1 transcription factor subunit)
- P2RX2 (purinergic receptor P2X 2)
- TRPC7 (transient receptor potential cation channel subfamily C member 7)
- MLN (motilin)
- NTS (neurotensin)
- CCK (cholecystokinin)
- DBH (dopamine beta-hydroxylase)
- CHAT (choline O-acetyltransferase)
- TRIM13 (tripartite motif containing 13)
- SHPK (sedoheptulokinase)
- GAST (gastrin)
- SLC18A3 (solute carrier family 18 member A3)
- TRPV1 (transient receptor potential cation channel subfamily V member 1)
- TH (tyrosine hydroxylase)
- TACR3 (tachykinin receptor 3)
- ACHE (acetylcholinesterase (Yt blood group))
- TACR2 (tachykinin receptor 2)
- NPY (neuropeptide Y)
- CALB1 (calbindin 1)
- HMOX2 (heme oxygenase 2)
- NPS (neuropeptide S)
- VIP (vasoactive intestinal peptide)
- NOS1 (nitric oxide synthase 1)
- SYP (synaptophysin)
- CALB2 (calbindin 2)
- KIT (KIT proto-oncogene, receptor tyrosine kinase)
- CNR1 (cannabinoid receptor 1)
- HTR3A (5-hydroxytryptamine receptor 3A)
- TAC1 (tachykinin precursor 1)
- SST (somatostatin)
- ENO2 (enolase 2)
- TAC3 (tachykinin precursor 3)
- HTR4 (5-hydroxytryptamine receptor 4)
- UCHL1 (ubiquitin C-terminal hydrolase L1)
- EDNRB (endothelin receptor type B)
- TACR1 (tachykinin receptor 1)
- HTR7 (5-hydroxytryptamine receptor 7)
- ELAVL3 (ELAV like RNA binding protein 3)
- DECR1 (2,4-dienoyl-CoA reductase 1)
- GAL (galanin and GMAP prepropeptide)
